# N-VINYL-2-PYRROLIDONE

Organism: Homo sapiens
Source: DSigDB
Evidence: text mining of abstracts

Genes named with it (12):
- FECH (ferrochelatase): PMID 21804234, 23802148, 22108493, 22437488, 24570374, 21417606
- IL6 (interleukin 6): PMID 22808496, 23566800, 24431213, 22144726, 22423383, 23173923
- KRT6B (keratin 6B): PMID 22370474, 22487958, 23731085, 22403491, 21511016, 24381598
- ALB (albumin): PMID 21865787, 21803904, 22705046, 22796783, 22416030, 23322550
- SLC25A16 (solute carrier family 25 member 16): PMID 19954406, 20545512, 20607495, 22008146, 23662281, 22401710
- CYLD (CYLD lysine 63 deubiquitinase): PMID 22195479, 23763210, 23928658, 24013858, 22837793, 24185912
- TRAPPC9 (trafficking protein particle complex subunit 9): PMID 24751004, 20177781, 24305332, 20630810, 22534701, 21696180
- ZNF469 (zinc finger protein 469): PMID 22531855, 22465412, 24109206, 24975287, 21861241, 20695833
- KRT25 (keratin 25): PMID 22271364, 21287556, 23946143, 23946130, 20665842
- LYZ (lysozyme): PMID 22705046, 24449602, 22960322, 22416030, 20176462, 20493786
- ARSD (arylsulfatase D): PMID 23166440, 21607951, 21246560, 23242514, 22233548, 21935949
- DSC2 (desmocollin 2): PMID 21374603, 22800730, 21360315, 20816002, 21548718, 24289656
